Organism: Homo sapiens
Source: miEAA, miRPathDB GO Biological process mature

microRNAs (1):
- hsa-miR-21-5p

microRNA set: T-helper 1 cell activation
